increased trophoblast giant cell number
Mus musculus (genes given as human orthologs), Harmonizome dataset MPO Gene-Phenotype Associations

greater than normal number of cells of the extraembryonic cell layer that contributes to the placenta (Mammalian Phenotype Ontology, MP_0009397)

Link: http://www.informatics.jax.org/searches/Phat.cgi?id=MP:0009397
Set type: phenotype
Association: gene-phenotype associations from phenotyping studies of knockout mice
Measurement: association by various assays depending on phenotype

Genes (13):
- PLAC1 (placenta associated 1)
- BMP5 (bone morphogenetic protein 5)
- KDM6A (lysine demethylase 6A)
- SOCS3 (suppressor of cytokine signaling 3)
- NCOA6 (nuclear receptor coactivator 6)
- ITGB7 (integrin subunit beta 7)
- VPS53 (VPS53 subunit of GARP complex)
- NODAL (nodal growth differentiation factor)
- SOX2 (SRY-box transcription factor 2)
- DNMT3L (DNA methyltransferase 3 like)
- TXNRD1 (thioredoxin reductase 1)
- FGFR2 (fibroblast growth factor receptor 2)
- IL11RA (interleukin 11 receptor subunit alpha)
